Organism: Homo sapiens
Source: Enrichr library lncHUB lncRNA Co-Expression
Set type: genes whose expression correlates most with the named gene across public RNA-seq samples
Resource: https://amp.pharm.mssm.edu/lnchub/

Genes (100):
ADCY2 ADCY8 ADCYAP1R1 AHCYL1 AMER2 APC ATP1A2 B3GAT2 CACNG7 CADM4 CASTOR3P CCDC163 CDH20 CERS1 CLIP3 CNTNAP4 CTNND2 DAAM2 DCLK2 DENND5A DPYSL2 DTNA DYNC1LI2 ERMN ETNPPL
FAM107A FAM168A FEZ1 FGF1 FMN2 FRMPD3 FUT9 GABRG1 GFAP GNAO1 GPM6A GPM6B GPR75 GPRC5B GRIK4 HEPACAM HEPN1 IL17D IQCJ-SCHIP1 IQCK JAM2 KCNA6 KCNJ10 KCNN3 KIF1B
KLHL32 LIX1 LLGL1 LUZP2 MAP4 MIR9-1HG MLC1 MOBP MOCS1 MRO MTSS2 MTURN MVB12B NCAM1 NDRG2 NKAIN3 NKAIN4 NTRK2 NTSR2 OGFRL1 P2RY12 PAQR6 PCYT1B PEA15 PLEKHB1
PLP1 PMP2 PPP2R2B QKI RAB41 RFTN2 RFX4 RND2 SALL2 SCHIP1 SH3GL2 SLC1A3 SLC25A53 SLCO1A2 SLCO1C1 SNN SPARCL1 SYT11 THRA TJP2 TMOD2 TSC22D4 TTYH1 USP46 WASF3

Set: TAB2-AS1
